development of primary female sexual characteristics
Mus musculus, Gene Ontology annotations

The process whose specific outcome is the progression of the primary female sexual characteristics over time, from their formation to the mature structure. The primary female sexual characteristics are the ovaries, and they develop in response to sex hormone secretion.

Identifier: GO:0046545
Parent terms: is a development of primary sexual characteristics; part of female sex differentiation
Child terms with annotated genes: female gonad development (129)
Aspect: biological process
Evidence codes: IGI genetic interaction; IMP mutant phenotype

Genes annotated directly (3):
- Dach1 (dachshund family transcription factor 1): acts upstream of or within, IGI with Dach2 PMID:18395837
- Dach2 (dachshund family transcription factor 2): acts upstream of or within, IGI with Dach1 PMID:18395837
- Lhfpl2 (lipoma HMGIC fusion partner-like 2): involved in, IMP PMID:26964900

Further genes annotated to more specific terms (129):
- Wnt4 (WNT family member 4)
- Lhx9 (LIM homeobox protein 9)
- Adrm1 (adhesion regulating molecule 1 26S proteasome ubiquitin receptor)
- Gas2 (growth arrest specific 2)
- Idh1 (isocitrate dehydrogenase 1 (NADP+), soluble)
- Fancb (Fanconi anemia, complementation group B)
- Amhr2 (anti-Mullerian hormone type 2 receptor)
- Fshr (follicle stimulating hormone receptor)
- Pdgfra (platelet derived growth factor receptor, alpha polypeptide)
- Edn2 (endothelin 2)
- Ubb (ubiquitin B)
- Ereg (epiregulin)
- Dmrta1 (doublesex and mab-3 related transcription factor like family A1)
- Sohlh2 (spermatogenesis and oogenesis specific basic helix-loop-helix 2)
- Foxc1 (forkhead box C1)
- Vgf (VGF nerve growth factor inducible)
- Fanca (Fanconi anemia, complementation group A)
- Cyp19a1 (cytochrome P450, family 19, subfamily a, polypeptide 1)
- Kit (Kit proto-oncogene receptor tyrosine kinase)
- Eif2b5 (eukaryotic translation initiation factor 2B, subunit 5 epsilon)
- Hyal3 (hyaluronoglucosaminidase 3)
- Sgpl1 (sphingosine phosphate lyase 1)
- Lhx8 (LIM homeobox protein 8)
- Spo11 (SPO11 initiator of meiotic double stranded breaks)
- Fshb (follicle stimulating hormone beta)
- Nr5a1 (nuclear receptor subfamily 5, group A, member 1)
- Fance (Fanconi anemia, complementation group E)
- Pla2g4a (phospholipase A2, group IVA (cytosolic, calcium-dependent))
- Foxl2 (forkhead box L2)
- Foxo3 (forkhead box O3)
- Nrip1 (nuclear receptor interacting protein 1)
- Eif2b2 (eukaryotic translation initiation factor 2B, subunit 2 beta)
- Fgf7 (fibroblast growth factor 7)
- Inhba (inhibin beta-A)
- Inhbb (inhibin beta-B)
- Tiparp (TCDD-inducible poly(ADP-ribose) polymerase)
- Ermp1 (endoplasmic reticulum metallopeptidase 1)
- Arid5b (AT-rich interaction domain 5B)
- Lep (leptin)
- Plekha1 (pleckstrin homology domain containing A1)
- Lfng (LFNG O-fucosylpeptide 3-beta-N-acetylglucosaminyltransferase)
- Fst (follistatin)
- Bax (BCL2-associated X protein)
- Stat5b (signal transducer and activator of transcription 5B)
- Ptprn (protein tyrosine phosphatase receptor type N)
- Qsox2 (quiescin Q6 sulfhydryl oxidase 2)
- Amh (anti-Mullerian hormone)
- Inha (inhibin alpha)
- Sod1 (superoxide dismutase 1, soluble)
- Slit2 (slit guidance ligand 2)
- Zfp830 (zinc finger protein 830)
- Serpine1 (serine (or cysteine) peptidase inhibitor, clade E, member 1)
- Mmp2 (matrix metallopeptidase 2)
- Sfrp1 (secreted frizzled-related protein 1)
- Msh4 (mutS homolog 4)
- Abcb1a (ATP-binding cassette, sub-family B member 1A)
- Sprr2d (small proline-rich protein 2D)
- Stat5a (signal transducer and activator of transcription 5A)
- Fancg (Fanconi anemia, complementation group G)
- Lhcgr (luteinizing hormone/choriogonadotropin receptor)
- Bcas2 (BCAS2 pre-mRNA processing factor)
- Ctnna1 (catenin alpha 1)
- Ahr (aryl-hydrocarbon receptor)
- Pcyt1b (phosphate cytidylyltransferase 1, choline, beta isoform)
- Gpr149 (G protein-coupled receptor 149)
- Casp3 (caspase 3)
- Pgr (progesterone receptor)
- Trp63 (transformation related protein 63)
- Casp2 (caspase 2)
- Eif2b4 (eukaryotic translation initiation factor 2B, subunit 4 delta)
- Bmpr1b (bone morphogenetic protein receptor, type 1B)
- Vegfa (vascular endothelial growth factor A)
- Zfx (zinc finger protein X-linked)
- Dmc1 (DNA meiotic recombinase 1)
- Nup107 (nucleoporin 107)
- Src (src proto-oncogene, non-receptor tyrosine kinase)
- Nr5a2 (nuclear receptor subfamily 5, group A, member 2)
- Phb1 (prohibitin 1)
- Ptx3 (pentraxin related gene)
- Mmp14 (matrix metallopeptidase 14 (membrane-inserted))
- Lsm14b (LSM family member 14B)
- Lhb (luteinizing hormone beta)
- Oas1d (2'-5' oligoadenylate synthetase 1D)
- Adcyap1 (adenylate cyclase activating polypeptide 1)
- Kdr (kinase insert domain protein receptor)
- Grk2 (G protein-coupled receptor kinase 2)
- Angpt1 (angiopoietin 1)
- Afp (alpha fetoprotein)
- Abcg2 (ATP binding cassette subfamily G member 2 (Junior blood group))
- Nos3 (nitric oxide synthase 3, endothelial cell)
- Csmd1 (CUB and Sushi multiple domains 1)
- Cebpb (CCAAT/enhancer binding protein beta)
- Smad4 (SMAD family member 4)
- Bcl2l1 (BCL2-like 1)
- Immp2l (IMP2 inner mitochondrial membrane peptidase-like (S. cerevisiae))
- Scaper (S phase cyclin A-associated protein in the ER)
- Esr1 (estrogen receptor 1 (alpha))
- Nr2f2 (nuclear receptor subfamily 2, group F, member 2)
- Nobox (NOBOX oogenesis homeobox)
- Sohlh1 (spermatogenesis and oogenesis specific basic helix-loop-helix 1)
- Fancf (Fanconi anemia, complementation group F)
- Arrb2 (arrestin, beta 2)
- Brca2 (breast cancer 2, early onset)
- Tnfaip6 (tumor necrosis factor alpha induced protein 6)
- Nefh (neurofilament, heavy polypeptide)
- Notch1 (notch 1)
- Akap8 (A kinase anchor protein 8)
- Agt (angiotensinogen)
- Atm (ataxia telangiectasia mutated)
- Sirt1 (sirtuin 1)
- Npr2 (natriuretic peptide receptor 2)
- Nppc (natriuretic peptide type C)
- Ccdc182 (coiled-coil domain containing 182)
- Slit3 (slit guidance ligand 3)
- Abcb1b (ATP-binding cassette, sub-family B member 1B)
- Adamts1 (ADAM metallopeptidase with thrombospondin type 1 motif 1)
- Fzd4 (frizzled class receptor 4)
- Bcl2 (B cell leukemia/lymphoma 2)
- Col9a3 (collagen, type IX, alpha 3)
- Myh9 (myosin, heavy polypeptide 9, non-muscle)
- Taf4 (TATA-box binding protein associated factor 4)
- Bmp4 (bone morphogenetic protein 4)
- Mmp19 (matrix metallopeptidase 19)
- Kitl (kit ligand)
- Ube3a (ubiquitin protein ligase E3A)
- Esr2 (estrogen receptor 2 (beta))
- Arrb1 (arrestin, beta 1)
- Schip1 (schwannomin interacting protein 1)
- Pde4d (phosphodiesterase 4D, cAMP specific)
